# acyltransferase activity

Organism: Escherichia coli K-12
Source: Gene Ontology annotations
Aspect: molecular function
Evidence codes: IBA biological aspect of ancestor; IEA electronic annotation

Catalysis of the transfer of an acyl group from one compound (donor) to another (acceptor).

Genes annotated directly (5):
- eutD (phosphate acetyltransferase EutD): enables, IEA; IBA
- lpxL (lauroyl acyltransferase): enables, IBA
- lpxM (Lipid A biosynthesis myristoyltransferase): enables, IBA
- lpxP (palmitoleoyl acyltransferase): enables, IBA
- pta (phosphate acetyltransferase): enables, IEA; IBA

Genes annotated directly: enables, IEA (16):
- aas (fused 2-acylglycerophospho-ethanolamine acyltransferase/acyl-acyl carrier protein synthetase)
- aceF (pyruvate dehydrogenase E2 subunit)
- atoB (acetyl-CoA acetyltransferase)
- fabB (3-oxoacyl-)
- fabF (3-oxoacyl-)
- fabH (3-oxoacyl-)
- fadA (3-ketoacyl-CoA thiolase)
- fadI (3-ketoacyl-CoA thiolase FadI)
- lipB (lipoyl(octanoyl) transferase)
- maeB (malate dehydrogenase (oxaloacetate-decarboxylating) (NADP(+)))
- paaJ (beta-ketoadipyl-CoA thiolase)
- plsB (glycerol-3-phosphate 1-O-acyltransferase)
- plsC (1-acylglycerol-3-phosphate O-acyltransferase PlsC)
- sucB (2-oxoglutarate dehydrogenase E2 subunit)
- yihG (1-acylglycerol-3-phosphate O-acyltransferase YihG)
- yqeF (putative acyltransferase)

Further genes annotated to more specific terms (65):
lnt, lacA, patZ, prpC, MadA, yieL, yjhQ, tdcE, wcaB, cheY, glmU, tsaD, pldB, phnO, cysE, yjgM, yiaC, yafP, argA, panZ, kbl, plsY, cobB, dapD, rimI,
ypeA, lplA, fabD, yhbS, yedL, yjaB, lpxD, astA, lpxA, yhhY, aceB, glcB, plsX, citC, lsrF, metA, leuA, wecH, rimJ, aat, opgC, tmcA, pflB, rimL, wcaF,
elaA, mnaT, maa, bioF, pagP, ycfT, mhpE, nhoA, epmA, rffC, yjdJ, ydcK, gltA, speG, grcA

Identifier: GO:0016746
Synonyms: transferase activity, transferring acyl groups
Parent terms: is a transferase activity
Child terms with annotated genes: acyltransferase activity, transferring groups other than amino-acyl groups (78); aminoacyltransferase activity (2); acyltransferase activity, acyl groups converted into alkyl on transfer (6); amino acid acyltransferase activity (7)
